Formation of WDR5-containing histone-modifying complexes
Rattus norvegicus, Reactome, Enrichment Map gene sets

Identifier: 10187077
Note: members projected from human orthologs

Genes (37):
- Kansl1 (KAT8 regulatory NSL complex subunit 1)
- Kmt2b (lysine methyltransferase 2B)
- Sgf29 (SAGA complex associated factor 29)
- Kansl3 (KAT8 regulatory NSL complex subunit 3)
- Kat2a (lysine acetyltransferase 2A)
- Setd1a (SET domain containing 1A, histone lysine methyltransferase)
- Dr1 (down-regulator of transcription 1)
- Tada3 (transcriptional adaptor 3)
- Kmt2a (lysine methyltransferase 2A)
- Men1 (menin 1)
- Setd1b (SET domain containing 1B, histone lysine methyltransferase)
- Yeats2 (YEATS domain containing 2)
- Mcrs1 (microspherule protein 1)
- Kmt2c (lysine methyltransferase 2C)
- Psip1 (PC4 and SRSF1 interacting protein 1)
- Ash2l (ASH2 like histone lysine methyltransferase complex subunit)
- Hcfc1 (host cell factor C1)
- Phf20 (PHD finger protein 20)
- Hcfc2 (host cell factor C2)
- Pagr1 (Paxip1-associated glutamate-rich protein 1)
- Tada2a (transcriptional adaptor 2A)
- Bod1l1 (biorientation of chromosomes in cell division 1-like 1)
- Kat14 (lysine acetyltransferase 14)
- Ogt (O-linked N-acetylglucosamine (GlcNAc) transferase)
- Wdr5 (WD repeat domain 5)
- Kat2b (lysine acetyltransferase 2B)
- Tasp1 (taspase 1)
- Kansl2 (KAT8 regulatory NSL complex subunit 2)
- Kat8 (lysine acetyltransferase 8)
- Zzz3 (zinc finger, ZZ-type containing 3)
- Cxxc1 (CXXC finger protein 1)
- Mbip (MAP3K12 binding inhibitory protein 1)
- Wdr82 (WD repeat domain 82)
- Paxip1 (PAX interacting protein 1)
- Rbbp5 (RB binding protein 5, histone lysine methyltransferase complex subunit)
- Phf20l1 (PHD finger protein 20-like 1)
- Akap8l (A-kinase anchoring protein 8 like)
